Organism: Homo sapiens
Source: DSigDB
Evidence: text mining of abstracts

Genes named with it (29):
- ERBB2 (erb-b2 receptor tyrosine kinase 2): PMID 20089763, 22840542, 20803237, 23258564, 22903576, 22903576
- KAT5 (lysine acetyltransferase 5): PMID 24680793, 23486834, 24680669, 20363212, 21295117, 20339840
- PAH (phenylalanine hydroxylase): PMID 22624395, 21717762, 24813387, 20149410, 23447866, 23530349
- F9 (coagulation factor IX): PMID 21180258, 21656799, 20397181, 21072556, 23586399, 22821003
- TRAPPC9 (trafficking protein particle complex subunit 9): PMID 24184311, 23747949, 22930591, 21445052, 20109100, 20849597
- INS (insulin): PMID 20184931, 24482817, 22013380, 20833718, 21295117, 23615001
- HPD (4-hydroxyphenylpyruvate dioxygenase): PMID 22875152, 21760993, 23258564, 23562661, 21745386
- PRSS3 (serine protease 3): PMID 22967975, 21571306, 24753759, 23849733, 23242494, 24024566
- PHETA1 (PH domain containing endocytic trafficking adaptor 1): PMID 22833226, 19798498, 20219407, 20400303, 23302103, 22004595
- PRDX2 (peroxiredoxin 2): PMID 21610169, 21610169, 20013310, 24239795, 23794222, 21070768
- FLOT1 (flotillin 1): PMID 22594670, 23817010, 22884468, 20977479, 20026046, 21097504
- ALB (albumin): PMID 20724179, 23810667, 22817927, 20452587, 22623220, 21521235
- ATP8A2 (ATPase phospholipid transporting 8A2): PMID 20049864, 19889946, 24123521, 22174798, 20513354, 21281598
- CSN2 (casein beta): PMID 24121072, 24294252, 23805667, 21706070, 20450015, 24905049
- SLC25A16 (solute carrier family 25 member 16): PMID 22173218, 22782574, 23187768, 20397181, 23802587, 19902382
- OPTN (optineurin): PMID 20049864, 21628956, 22405449, 22808532, 20810540, 20226794
- FN1 (fibronectin 1): PMID 20035551, 22082039, 24171348, 21771881, 20393108, 25050540
- GINS1 (GINS complex subunit 1): PMID 21091450, 24591055, 22482440, 21281598, 21792929
- EDN1 (endothelin 1): PMID 24790171, 23703113, 23703113, 23407944, 23407944, 24586752
- LDHA (lactate dehydrogenase A): PMID 22271160, 21403940, 20184931, 20399902, 21656221, 25056181
- CLDN7 (claudin 7): PMID 21170673, 20109100, 22675434, 22675434, 20717932, 21938738
- GJA1 (gap junction protein alpha 1): PMID 20061548, 20061548, 21936631, 21936631, 20803237
- PTGES (prostaglandin E synthase): PMID 22209272, 23218602, 23218602, 23218602, 23623753
- AWAT2 (acyl-CoA wax alcohol acyltransferase 2): PMID 20207997, 23893184, 22813960, 25050540, 23301992
- PLA2G1B (phospholipase A2 group IB): PMID 24915638, 23533611, 23533611, 23533611, 23533611
- MPO (myeloperoxidase): PMID 20012823, 24411447, 21167203, 24770873, 20012822, 22552804
- CDH2 (cadherin 2): PMID 21146521, 22655200, 21938738, 20803237, 20927523, 21792929
- CAV3 (caveolin 3): PMID 22363435, 21091450, 22594670, 20054149, 20146263, 20045406
- SLC25A20 (solute carrier family 25 member 20): PMID 24643913, 21180087, 19968763, 20438738, 20519911, 21706258

Compound: Triton X-100
